PMC9288051-13046 2022 2428 MOESM5 ESM.xlsx-Super Enhancers In T-ALL1-CLOSEST GENE KMT2A
Homo sapiens, Enrichr library Rummagene transcription factors

Study: PMC9288051
Set type: gene sets mined from supplementary tables of open-access papers
Resource: https://rummagene.com/

Genes (126):
ABCC1 ANGPT1 ANKFN1 APOLD1 ARHGAP25 ARPP21 ATP2C1 AVPR1B B4GALT6 BCL2L14 C2CD2 CABCOCO1 CCL1 CCR8 CD47 CD69 CDADC1 CDK6 CDKAL1 CDT1 CELF2 CHST11 CHST13 CLEC2D CLEC2L
CNTNAP5 COTL1 CXCR4 CYRIA CYTH1 DAD1 DCTN4 DYNLT5 DYRK1A ELF1 ERG ETV6 EVL FAM117A FNDC3B FOSL2 GNA12 GNA15 GNAQ GPR17 GPR174 GRAMD4 HBS1L HDC HOXA7
HTR1F ICAM2 IFNK IQGAP2 IQSEC1 IRF1 IRF2BP2 LAT2 LDHD LGMN LIMS1 MAP1LC3B MAP1LC3B2 MBNL1 MCTP2 MGLL MSI2 MTIF3 MYB NCK2 NEK10 NEK7 ORAI2 PALM2AKAP2 PCNX1
PFKP PGBD5 PIK3R1 PLCB1 PPP2R5C PRDM8 PRKCE PRSS1 PRSS2 PRSS3 PRSS3P2 PSMA6 PTEN PTPN14 RAB27A RCBTB2 RGS9 RIPOR2 RNF220 RNF24 RUNX1 SAXO6 SERINC5 SKAP2 SLC14A1
SLC39A10 SMAP2 SMIM3 SNX10 SORL1 SOX4 SPTBN1 ST3GAL1 STT3B TAOK3 TBC1D2B TBCC TCP11 TNFAIP3 TNFAIP8 TNFSF10 TNRC18 TPM4 TSN TTC39B TTLL12 USP36 ZC3H4 ZFP36L2 ZNF217
ZNF445
